Set: amhr2
Organism: Homo sapiens
Source: Harmonizome dataset GeneRIF Biological Term Annotations
Set type: biological term
Association: gene-biological term associations from literature-supported statements describing functions of genes
Measurement: association by literature curation
anti-Mullerian hormone receptor, type II. This gene encodes the receptor for the anti-Mullerian hormone (AMH) which, in addition to testosterone, results in male sex differentiation. AMH and testosterone are produced in the testes by different cells and have different effects. Testosterone promotes the development of male genitalia while the binding of AMH to the encoded receptor prevents the development of the mullerian ducts into uterus and Fallopian tubes. Mutations in this gene are associated with persistent Mullerian duct syndrome type II. Alternatively spliced transcript variants encoding different isoforms have been identified. [provided by RefSeq, Sep 2009] (NCBI Entrez Gene Database, 269)

Genes (4):
- AMHR2 (anti-Mullerian hormone receptor type 2)
- BMP15 (bone morphogenetic protein 15)
- AMH (anti-Mullerian hormone)
- GDF9 (growth differentiation factor 9)
